Organism: Homo sapiens
Source: GenCC gene-disease validity submissions

Genes (1):
- MMADHC (metabolism of cobalamin associated D): moderate (autosomal recessive, Ambry Genetics); strong (autosomal recessive, Labcorp Genetics (formerly Invitae)) PMID:18385497; supportive (autosomal recessive, Orphanet) PMID:20301409 PMID:20301503; definitive (autosomal recessive, G2P); 1 more

Disease: methylmalonic aciduria and homocystinuria type cblD
Identifier: MONDO:0010185
